# Periodic fever familial autosomal dominant

Organism: Homo sapiens
Source: Enrichr library Rare Diseases AutoRIF Gene Lists
Set type: genes associated with a disease
Resource: https://amp.pharm.mssm.edu/geneshot/

Genes (47):
- CRP (C-reactive protein)
- TTR (transthyretin)
- RBMX (RNA binding motif protein X-linked)
- IL6 (interleukin 6)
- CAPS2 (calcyphosine 2)
- NRL (neural retina leucine zipper)
- CA11 (carbonic anhydrase 11 (inactive))
- ADIPOQ (adiponectin, C1Q and collagen domain containing)
- TNF (tumor necrosis factor)
- REL (REL proto-oncogene, NF-kB subunit)
- IL1RN (interleukin 1 receptor antagonist)
- TNFAIP3 (TNF alpha induced protein 3)
- CARD8 (caspase recruitment domain family member 8)
- SAG (S-antigen visual arrestin)
- SRC (SRC proto-oncogene, non-receptor tyrosine kinase)
- MAL (mal, T cell differentiation protein (MAL blood group))
- TNFRSF13B (TNF receptor superfamily member 13B)
- BABAM2 (BRISC and BRCA1 A complex member 2)
- ICAM1 (intercellular adhesion molecule 1)
- ADA (adenosine deaminase)
- HP (haptoglobin)
- ERAP1 (endoplasmic reticulum aminopeptidase 1)
- PSTPIP1 (proline-serine-threonine phosphatase interacting protein 1)
- RETN (resistin)
- TNFRSF1A (TNF receptor superfamily member 1A)
- NLRP12 (NLR family pyrin domain containing 12)
- CAPS (calcyphosine)
- MVK (mevalonate kinase)
- STAT3 (signal transducer and activator of transcription 3)
- STAT1 (signal transducer and activator of transcription 1)
- CD4 (CD4 molecule)
- NUCB2 (nucleobindin 2)
- ELANE (elastase, neutrophil expressed)
- IL1R1 (interleukin 1 receptor type 1)
- MEFV (MEFV innate immunity regulator, pyrin)
- EDAR (ectodysplasin A receptor)
- KIT (KIT proto-oncogene, receptor tyrosine kinase)
- NLRP3 (NLR family pyrin domain containing 3)
- FAS (Fas cell surface death receptor)
- ZFP36 (ZFP36 zinc finger CCCH-type)
- TRADD (TNFRSF1A associated via death domain)
- PTCH1 (patched 1)
- RELA (RELA proto-oncogene, NF-kB subunit)
- MSC (musculin)
- TNIP1 (TNFAIP3 interacting protein 1)
- CASP3 (caspase 3)
- IRAK2 (interleukin 1 receptor associated kinase 2)
